Organism: Homo sapiens
Source: Harmonizome dataset TargetScan Predicted Conserved microRNA Targets
Set type: microRNA
Association: target gene-microRNA associations predicted using conserved miRNA seed sequences
Measurement: association by computational motif search

Genes (133):
EPHA4, NEK11, AKIRIN1, IREB2, DTX4, MORF4L1, MOG, ERLEC1, SLC18A2, STMN3, CHST7, ANOS1, SEC63, BAZ2A, INSR, B3GALT1, SLC22A7, KIF1B, PALM2AKAP2, LRRTM3, HEPACAM, ATP2A2, LSM14B, TSEN2, MARCHF5,
AGPAT1, NEU3, ARCN1, DIP2B, SLC6A1, ULK2, TXLNB, PLXND1, GFOD1, BACH2, ALDH1L2, BASP1, DLX2, CAMK2G, SRD5A3, FNDC5, ATP5PB, NLGN1, PSME3IP1, HM13, BRWD3, ZNF697, RUNX1T1, TET2, P4HA1,
FOXO3, EFNA5, ZNF75D, PUM2, PANK1, MFAP3L, C8orf44, ERMAP, NUDT10, ODR4, DGCR2, OLFML2B, TIA1, SLC25A12, PANK3, AIF1L, MID2, CEP128, YWHAZ, MYCL, PCBP2, SLC12A2, NDRG3, KLF16, MSTO1,
ADCY9, CCDC148, ING5, DPP6, SCD5, MAP2K4, PHF14, MTURN, ZNF585B, DDX3X, RBM18, NCBP3, THTPA, TAOK2, FLVCR1, KCNAB2, CTNND2, TMEM119, FRAT1, TNPO2, SUZ12, FOXA1, SETBP1, GGA2, SLC6A2,
NCOA7, TTC14, BCL2, FAM86C1P, SEMA3A, CDH24, CAMKK1, STK4, ATG4B, ATXN1L, TRIM62, TSHZ2, NCOA1, POU2F2, SV2B, C1orf21, MAPT, L2HGDH, WASF2, CCDC69, EFR3A, KCMF1, GSG1L, SHISA6, GPAM,
ILRUN, NAV1, RLIM, ITPRIPL2, EFNB3, C11orf87, SRGAP3, IGF1R

Gene list: hsa-miR-1255a
microRNA 1255a. microRNAs (miRNAs) are short (20-24 nt) non-coding RNAs that are involved in post-transcriptional regulation of gene expression in multicellular organisms by affecting both the stability and translation of mRNAs. miRNAs are transcribed by RNA polymerase II as part of capped and polyadenylated primary transcripts (pri-miRNAs) that can be either protein-coding or non-coding. The primary transcript is cleaved by the Drosha ribonuclease III enzyme to produce an approximately 70-nt stem-loop precursor miRNA (pre-miRNA), which is further cleaved by the cytoplasmic Dicer ribonuclease to generate the mature miRNA and antisense miRNA star (miRNA*) products. The mature miRNA is incorporated into a RNA-induced silencing complex (RISC), which recognizes target mRNAs through imperfect base pairing with the miRNA and most commonly results in translational inhibition or destabilization of the target mRNA. The RefSeq represents the predicted microRNA stem-loop. [provided by RefSeq, Sep 2009] (NCBI Entrez Gene Database, 100302193)
Link: http://www.targetscan.org/cgi-bin/targetscan/vert_70/targetscan.cgi?mirg=hsa-miR-1255a
